Gene set: FOS
Species: Homo sapiens
Database: Harmonizome dataset MSigDB Cancer Gene Co-expression Modules
Description: FBJ murine osteosarcoma viral oncogene homolog. The Fos gene family consists of 4 members: FOS, FOSB, FOSL1, and FOSL2. These genes encode leucine zipper proteins that can dimerize with proteins of the JUN family, thereby forming the transcription factor complex AP-1. As such, the FOS proteins have been implicated as regulators of cell proliferation, differentiation, and transformation. In some cases, expression of the FOS gene has also been associated with apoptotic cell death. [provided by RefSeq, Jul 2008] (NCBI Entrez Gene Database, 2353)
Link: http://www.broadinstitute.org/gsea/msigdb/cards/GNF2_FOS
Set type: co-expressed gene
Association: gene-gene associations by co-expression of genes across collections of microarray samples
Measurement: gene expression by microarray or RNA-seq

Genes (41):
ADA2, AP1S2, CAPG, CD163, CD1D, CD302, CD33, CFP, CPPED1, CPVL, CTSS, CYBB, DUSP1, DUSP6, FCN1, FES, FGL2, FOS, HK3, IER2, KLF4, LGALS2, LILRA1, LILRA6, LILRB2,
MAFB, MFSD1, MS4A6A, NAIP, NFKBIA, NLRP3, NOD2, OTULINL, PLBD1, PYCARD, RNF130, SCPEP1, STX11, TPP1, VCAN, ZFP36
